# EEA1 (early endosome antigen 1)

Organism: Homo sapiens
Source: ChEA3 tissue library, hematopoietic
Content: genes co-expressed with the factor in samples of this tissue

Co-expressed genes (300):
RP11-101E5.2 STEAP1 RPL7P16 CPNE4 RP11-64K7.1 STEAP2 MTND1P33 RP11-22B10.3 RP11-492O8.1 OR2M1P ACP3 AMELX CWH43 RP1-27C22.1 AR MARK2P15 KRTAP21-4P KLK3 KRT8P13 PCDHB12 SLC45A2 GABRB2 ARFGEF3 TSPAN1 RP11-386M24.5
ESF1 OR2M5 SPINK7 RP11-689E3.2 RP11-397E7.2 PCDHGB1 RP11-241K18.2 FAM74A3 AIDA KLK2 RP11-512G4.1 GOLGA4 RP5-1173P7.1 AMACR TBCAP3 DNAH5 MTCO1P28 DMXL1 FOLH1 PATE3 RP11-1J11.1 GJA6P MRPS14 NCSTNP1 FOXA1
ST6GALNAC5 TGFB2 ARHGEF35 PCDHA13 CLDN8 PCDHA7 TMEM204 MYRIP TSPAN8 PCDHA3 USP9YP6 TSLIG2 FAM217B RP11-1094M14.7 AIG1P1 PCDHB3 CAMK2N1 OR51A8P UBE2FP2 KLK4 CNTN3 DNAH8 PLA2G2A CLDN22 SSTR1
OR52R1 PURA EHF COBLL1 RP11-311B14.1 RPS15AP34 KCNA3 LGALS9B OR51E1 PRPF38B AC008522.1 FAM124B USP9YP25 PCDHA6 SLC4A4 TDRD7 OR51F1 TSPAN12 RP11-750I4.2 MTND1P23 OR2AK2 STX19 CACNA1S OR51G1 VN1R12P
RP11-1072N2.4 OR9N1P GFPT1 HLA-DPB2 OR6C5P HECTD3 RP11-438F14.10 RP11-185N2.1 AP000641.1 ZNF473 PMEPA1 UGDH TIPIN AGPS DEFB132 CDC50B DLC1 SLC2A12 ATE1 OR4P4 KLK12 TRPM8 KIAA1217 NDUFB10P2 RP4-607J2.1
TAS2R6P TMEFF2 RAB6C RP11-142C4.5 UACA KCNG3 TRIM5 RP11-400K9.2 METTL5 SCGB1D2 NPNT NEFH MTND1P24 RP11-359H18.2 PLPP1 RFPL4AP6 CPB1 RP4-730D4.1 SLC25A6P5 MTRNR2L12 PABPC1L2B RP11-573M3.4 TPR RP11-259P15.3 S100PBP
RP11-1325J9.1 FAM241A WDR27 CTC-830E23.1 RAP1A ZNF433 LRIG3 MAB21L3 GJA5 MTCO3P39 TBC1D8B IGBP1P1 PPP2R1B TMTC1 RAB23 PCDHB18P ZSCAN23 AC016561.1 GCC2 AC002366.3 CDY19P HIBADH RP11-726G23.12 LIFR PCDHA1
RPL7L1P11 ASTN2 LDHAL6EP CCDC144BP RP11-1267H10.1 GM2AP1 ZNF195 BLTP3B MTCO3P35 CAMSAP2 SEPTIN14P12 PDCD10 AC023271.1 EPHA6 DCLRE1A ELOVL7 NHS XXBAC-BPGBPG34I8.1 RAD54B FP325331.1 RP11-674I16.2 ROCK2 PRIMPOL GLT6D1 LYLDT1
RP11-93M12.1 MUC13 RP11-71H17.1 MYO6 CTAGE4 TRMT13 CTB-95D12.1 PLET1 RP11-287J9.1 CALM2 DSP RP11-753E22.2 RP11-303G3.6 AQR PIP4K2A UGT2A3 MTND5P5 TFCP2L1 RP11-382A18.3 OR8L1P TPM3P6 SETX ECM2 RP11-446P9.1 B3GAT2
SLC25A4 RAP1BP1 SLC46A3 EEF1B2P8 TRMT1L RP11-744O11.2 SLC9A2 ACTBP6 PRELID3BP8 SLC38A11 GJB1 SMIM15 RP11-1023L17.1 HMGA2 DGKH TUT7 GNPDA2 NEDD4 RPL7L1P9 RIF1 HAUS4P1 ACMSD MTND3P21 C16orf78 RP11-432M8.19
AC109631.1 HLTF RP11-123C5.5 ZNF485 PCDHB5 NXPE2P1 SEPTIN14P19 DPP4 JAKMIP2 RP11-454H13.1 SYT2 POTEJ MAL2 FZD1 SIX1 OR2J4P STXBP5L COL10A1 RPS3AP24 TSTD3P FSIP2 OR11H1 GLYATL1P4 OR51F2 PHKA1
ST13P21 MTND4LP24 CXADR RAD50 KIF21A TMEM177 MTAPP2 EGLN1 GPATCH4 ORC4 ADAM32 ZNF519P2 MICOS10P4 TFAM NDUFB4P1 DDN DNAJC13 KCNJ1 TPRKBP2 AP000662.9 MTND5P16 RPS3P2 FAM204CP MUC6 SAMD9L
